Organism: Homo sapiens
Source: Enrichr library DisGeNET
Set type: genes associated with a disease
Resource: https://www.disgenet.org

Genes (11):
CCR5, HLA-B, HLA-C, IFNG, IL10, IL13, IL17A, IL6, MICA, NOD2, UHRF1

Set: Ocular Toxoplasmosis
